GO term: non-membrane spanning protein tyrosine kinase activity
Species: Rattus norvegicus
Database: Gene Ontology annotations
Description: Catalysis of the reaction: ATP + protein L-tyrosine = ADP + protein L-tyrosine phosphate by a non-membrane spanning protein.
Identifier: GO:0004715
Parent terms: is a protein tyrosine kinase activity
Aspect: molecular function
Evidence codes: IBA biological aspect of ancestor; IDA direct assay; IEA electronic annotation; IMP mutant phenotype; ISO sequence orthology; ISS sequence or structural similarity; TAS traceable author statement

Genes annotated directly (9):
- Dyrk1a (dual specificity tyrosine phosphorylation regulated kinase 1A): enables, ISO
- Fer (FER tyrosine kinase): enables, IEA; ISS; ISO
- Jak2 (Janus kinase 2): enables, TAS; IEA; IBA; ISO
- Fyn (FYN proto-oncogene, Src family tyrosine kinase): enables, IEA; ISS; IBA; ISO
- Ptk2 (protein tyrosine kinase 2): enables, IEA; ISS; IBA; ISO
- Csk (C-terminal Src kinase): enables, IBA
- Ptk7 (protein tyrosine kinase 7): enables, IBA
- Syk (spleen associated tyrosine kinase): enables, IEA; ISS; ISO
- Ptk2b (protein tyrosine kinase 2 beta): enables, IDA PMID:11239437; IDA PMID:15537634; IMP (part of response to ischemia) PMID:15814199; IDA (part of response to cation stress) PMID:17188509; 4 more

Genes annotated directly: enables, IEA (14):
Eif2ak2, Pkml1, Stk16, Tnk2, Eif2ak3, Ripk2, Abl2, Pkm, Baz1b, Wee2, Txk, Wee1, ENSRNOG00000063421, Mtor

Genes annotated directly: enables, IEA; IBA (7):
Srms, Styk1, Jak3, Hck, Frk, Yes1, Matk

Genes annotated directly: enables, IEA; IBA; ISO (10):
Pkdcc Lyn Src Itk Ptk6 Blk Btk Lck Fgr Bmx

Genes annotated directly: enables, IEA; ISO (9):
Zap70, Tec, Abl1, Fes, Peak1, Melk, Jak1, Tyk2, Tnk1
